microRNA set: ZNF397
Species: Homo sapiens
Database: miEAA, NPInter mature

microRNAs (7):
hsa-miR-125b-1-3p hsa-miR-15a-3p hsa-miR-1911-3p hsa-miR-1972 hsa-miR-513b-5p hsa-miR-708-3p hsa-miR-764
